Organism: Xenopus laevis
Source: Gene Ontology annotations
Aspect: biological process
Evidence codes: IEA electronic annotation

Genes annotated directly (1):
- fxn.L (frataxin L homeolog): acts upstream of or within, IEA

Further genes annotated to more specific terms (53):
ccdc47.S, smdt1.L, atp2c1.L, slc30a5.S, slc39a9.L, slc30a7.L, atp1a1.L, casr.S, slc30a5.L, app.L, ccdc47.L, mcu.S, slc39a9.S, mcub.L, ncoa4.S, letm1.L, slc7a11.L, slc30a7.S, pdzd8.S, fth1.L, MGC76132.L, tmco1.S, fth1.2.L, fbxl5.L, letm1.S,
tfrc.L, tnfrsf11a.L, stim2.S, cd40.S, slc30a9.S, atp1b1.S, smdt1.S, mcub.S, ryr1.L, gcm2.S, ireb2.L, rgn.L, mcu.L, ncoa4.L, hamp2.L, tfrc.S, atp13a2.L, cftr.L, sco2.S, slc7a11.S, cd40.L, ryr3.L, fthi.S, atp2c1.S, scara5.S,
bola2B.L, kcnk16.L, fth1.S

GO term: intracellular monoatomic cation homeostasis
A homeostatic process involved in the maintenance of a steady state level of monoatomic cations within a cell. Monatomic cations (also called simple cations) are cations consisting of exactly one atom.
Identifier: GO:0030003
Synonyms: cellular monoatomic cation homeostasis
Parent terms: is a intracellular monoatomic ion homeostasis; is a monoatomic cation homeostasis
Child terms with annotated genes: intracellular calcium ion homeostasis (24); intracellular copper ion homeostasis (2); intracellular iron ion homeostasis (15); intracellular zinc ion homeostasis (8); intracellular sodium ion homeostasis (2); intracellular potassium ion homeostasis (2); regulation of intracellular pH (3)
